3-Phosphoglyceric acid
Homo sapiens, Harmonizome dataset HMDB Metabolites of Enzymes

A monophosphoglyceric acid having the phospho group at the 3-position. It is an intermediate in metabolic pathways like glycolysis and calvin cycle. (Chemical Entities of Biological Interest Ontology, CHEBI_17050)

Link: http://www.hmdb.ca/metabolites/HMDB00807
Set type: metabolite
Association: protein-metabolite associations by manual literature curation
Measurement: association by literature curation

Genes (11):
- ACYP1 (acylphosphatase 1)
- PGK2 (phosphoglycerate kinase 2)
- PGAM2 (phosphoglycerate mutase 2)
- PGK1 (phosphoglycerate kinase 1)
- PGAM4 (phosphoglycerate mutase family member 4)
- PGAM1 (phosphoglycerate mutase 1)
- PHGDH (phosphoglycerate dehydrogenase)
- BPGM (bisphosphoglycerate mutase)
- PGM2L1 (phosphoglucomutase 2 like 1)
- ACYP2 (acylphosphatase 2)
- GLYCTK (glycerate kinase)
